Organism: Homo sapiens
Source: ChEA3 tissue library, urinary
Content: genes co-expressed with the factor in samples of this tissue

Co-expressed genes (300):
SFRP4, IGF1, IGHV3-62, IGHV1OR15-2, SFRP2, TRAJ19, IGKV3OR22-2, IGKV2D-29, TRAJ12, TRAJ23, IGHV3-64, IGHJ1, PTGDR, IGLV3-9, RP11-1166P10.8, TRAJ9, FIGLA, SULF1, IGHV3-30, FNDC1, EPYC, TRAJ7, DDR2, OMD, TGFB3,
TRAJ56, CTSK, TRAJ44, VGLL3, TRAJ22, TRAJ10, IGHV3-71, LDHAL6DP, ZEB1, ZEB2, MFAP5, FHL5, COL15A1, SERPINF1, TNFSF8, TRAJ29, AC233755.2, PDE3A, TRAJ14, TRAJ45, SPARCL1, CH17-60O17.5, KATNBL1P5, PLXNC1, CCDC102B,
IGKV3D-31, RP11-452D12.1, PZP, RBMS3, RP11-248J23.7, OLFML2B, THBS4, MTRNR2L1, GXYLT2, TCF4, CYTIP, RP11-81B10.2, TRAJ40, CH17-224D4.1, CDH11, SLAMF1, TATDN1P1, COL14A1, TRAJ48, MTCO2P33, CILP, FAP, THEMIS, GEM, PIK3CG,
TMEM14EP, CH17-60O17.7, TRAJ26, CLIC2, IGHV3-20, JMJD1C, IGHV3-48, RGS22, ANGPTL1, HIVEP1, TRAJ6, PLXDC2, IGKV1-27, IGHV4-55, CTD-2007N20.1, DOCK11, CTHRC1P1, CYBRD1, TRAJ5, CNST, CMAHP, DOCK10, ABCA1, ATP5MC2P3, LUM,
RAB30, RP11-117N2.2, IL1R1, STEAP4, RP11-737O24.3, RP11-1094M14.7, COMP, ASPN, RASSF2, CSGALNACT2, CYP7B1, TCP11L2, MMP2, RP5-1052I5.2, TRAJ16, ADAM12, AKAP13, GLT8D2, STK17B, MEDAG, EPHA3, SGCD, TRAJ38, IGHV5-51, SETX,
RESF1, PDLIM3, TRAV14DV4, ITGA4, MBNL1, RPS17P13, ECM2, RPL7P25, GAS7, RPS2P44, PLIN1, LRRC18, IGKV1-17, ENTPD1, POSTN, CFH, TVP23CP1, ANTXR1, CYP1B1, IGKV6-21, TRAJ33, GPR141, LHFPL6, PLN, CCDC80,
SELE, MMP19, IGHV3-72, TLR1, IGKJ5, IL16, GOLGA5P1, IGHV1-46, AC007327.6, PYHIN1, TRAJ4, ABCD2, DIAPH2, EBF1, RP11-115C21.4, GAB3, NFIB, MTRNR2L11, TRBV12-2, CD84, ARHGAP20, RP11-277I20.2, FGF7, GPR174, JAML,
RPS20P20, ARHGAP21, BTK, RPS3AP32, ABI3BP, IL6, KDM7A, RP11-1060J15.3, FILIP1L, HIVEP2, PRDM1, IGLV3-10, CD28, RPL36AP33, TRAJ31, PSMC1P6, CBLB, LHFPL2, TNFAIP6, SYNPO2, SELP, RP11-686D22.10, PRG4, RP13-93L13.1, IGKV2-28,
AC003080.4, BMP2K, RUNX1T1, AC013264.1, SEC31A, RP11-415D17.1, IL33, IGHV3-33, KMT2E, PDE4B, CYLD, CALCRL, COL1A2, MXRA5, MTRNR2L8, TRAJ42, RPS27P16, IL10RA, CD302, ARID5B, AOAH, APOD, SP140, PTPRC, BIN2,
THAP2, PMP22, ATXN1, GRAP2, CCR5, RAB8B, RP3-415N12.1, CREB3L2, NDUFA5P2, ITGBL1, GCSAML, WDFY4, NFKB1, DTHD1, EBF2, GPR84, ADAMTS4, CTSG, SKIL, IGHJ2, COL3A1, PARP8, EPS15, PTGS2, ATP8B4,
RORA, ARHGAP25, SH3D19, TLR6, MAP1B, IGHG1, IGKV1D-39, SPON1, CLEC2D, DDX10P1, RGS17P1, FCGR2C, GTF3AP2, COL5A2, ABCA10, IGLV1-44, STC1, IGHV1-18, ALDH7A1P2, CHSY1, COL10A1, PRDM2, IGLV6-57, ADAMTS9, IGKV1-5,
TRAF3IP3, ATL3, SYNE3, MS4A14, GPRIN3, GAB1, RAB33B, PID1, IGHV3-75, FCRL1, PTPN22, NHSL2, MAML2, TRAJ3, PPP1R12B, ITGA1, ADAMTS2, DOCK2, RUBCNL, QTMAN, TRAT1, CSF2RB, RP11-16E23.4, COL11A1, GASK1B

Transcription factor: PRRX1 (paired related homeobox 1)
